Organism: Mus musculus
Source: Alliance of Genome Resources curated wild-type expression
Aspect: anatomical structure

Genes expressed here (3):
- Brpf1 (bromodomain and PHD finger containing, 1): (TS25, knock-in reporter) PMID:24646517
- Gipr (gastric inhibitory polypeptide receptor): (TS26, RNA in situ) PMID:35196509
- Musk (muscle, skeletal, receptor tyrosine kinase): (TS24, RNA in situ) PMID:8892231

Further genes annotated to more specific terms (24):
- Ankrd1 (ankyrin repeat domain 1)
- Axl (AXL receptor tyrosine kinase)
- B3galt2 (UDP-Gal:betaGlcNAc beta 1,3-galactosyltransferase, polypeptide 2)
- Chrna1 (cholinergic receptor nicotinic alpha 1 subunit)
- Chrnb1 (cholinergic receptor nicotinic beta 1 subunit)
- Chrnd (cholinergic receptor, nicotinic, delta polypeptide)
- Chrng (cholinergic receptor, nicotinic, gamma polypeptide)
- Col25a1 (collagen, type XXV, alpha 1)
- Csrp3 (cysteine and glycine-rich protein 3)
- E2f1 (E2F transcription factor 1)
- Gabbr1 (gamma-aminobutyric acid type B receptor subunit 1)
- Hmga2 (high mobility group AT-hook 2)
- Magel2 (MAGE family member L2)
- Mstn (myostatin)
- Myod1 (myogenic differentiation 1)
- Nes (nestin)
- Pitx2 (paired-like homeodomain transcription factor 2)
- Prkaca (protein kinase, cAMP dependent, catalytic, alpha)
- Prkar1a (protein kinase, cAMP dependent regulatory, type I, alpha)
- Prkd3 (protein kinase D3)
- Rapgef5 (Rap guanine nucleotide exchange factor (GEF) 5)
- Rapsn (receptor-associated protein of the synapse)
- Slk (STE20-like kinase)
- Tead4 (TEA domain family member 4)

Structure: neck
Identifier: EMAPA:35587
Parent terms: is a body region; part of craniocervical region
Child terms with annotated genes: neck muscle (24)
